GO term: oxidoreductase activity, acting on other nitrogenous compounds as donors
Species: Homo sapiens
Database: Gene Ontology annotations
Description: Catalysis of an oxidation-reduction (redox) reaction in which a nitrogenous group, excluding NH and NH2 groups, acts as a hydrogen or electron donor and reduces a hydrogen or electron acceptor.
Identifier: GO:0016661
Parent terms: is a oxidoreductase activity
Child terms with annotated genes: nitrate reductase activity (3); oxidoreductase activity, acting on other nitrogenous compounds as donors, cytochrome as acceptor (4); oxidoreductase activity, acting on other nitrogenous compounds as donors, with NAD or NADP as acceptor (4); nitrite reductase activity (9)
Aspect: molecular function
Evidence codes: IDA direct assay; IMP mutant phenotype; ISS sequence or structural similarity

Genes annotated directly (4):
- MTARC2 (mitochondrial amidoxime reducing component 2): enables, IMP PMID:25713076
- MTARC1 (mitochondrial amidoxime reducing component 1): enables, IDA PMID:25713076
- AOX1 (aldehyde oxidase 1): enables, ISS (has input nitrite)
- NQO2 (N-ribosyldihydronicotinamide:quinone dehydrogenase 2): enables, IDA PMID:10945627

Further genes annotated to more specific terms (12):
ALDH1B1, ALDH2, CBS, GMPR, GPHN, MB, CYB5B, CYB5R3, GMPR2, CYGB, NGB, SUOX
